Organism: Homo sapiens
Source: Harmonizome dataset GAD Gene-Disease Associations
Set type: disease
Association: gene-disease associations curated from genetic association studies
Measurement: genetic association by data aggregation from genome-wide association and other genetic association studies

Genes (7):
- COMT (catechol-O-methyltransferase)
- CYP1A1 (cytochrome P450 family 1 subfamily A member 1)
- GSTM1 (glutathione S-transferase mu 1)
- GSTP1 (glutathione S-transferase pi 1)
- GSTT1 (glutathione S-transferase theta 1)
- HFE (homeostatic iron regulator)
- MTHFR (methylenetetrahydrofolate reductase)

Gene set: genital diseases, female
